# Beta2 adrenergic receptor signaling pathway

Organism: Mus musculus
Source: PANTHER Pathway, Enrichment Map gene sets
Note: members projected from human orthologs

Genes (22):
Adcy2, Adcy7, Adrb2, Gnal, Gnb1, Gnb2, Gnb3, Gnb4, Gnb5, Gng10, Gng12, Gng2, Gng3, Gng4, Gng7, Gng8, Gngt2, Prkaca, Prkacb, Prkar2a, Prkar2b, Prkx

Identifier: P04378
